Organism: Homo sapiens
Source: Harmonizome dataset DISEASES Text-mining Gene-Disease Association Evidence Scores
Set type: disease
Association: gene-disease associations from automated text-mining of biomedical literature
Measurement: association by text-mining

Genes (13):
- CEACAM8 (CEA cell adhesion molecule 8)
- F3 (coagulation factor III, tissue factor)
- POMC (proopiomelanocortin)
- APCS (amyloid P component, serum)
- CSN1S1 (casein alpha s1)
- CD63 (CD63 molecule)
- SELL (selectin L)
- ITGA4 (integrin subunit alpha 4)
- SELE (selectin E)
- THBD (thrombomodulin)
- VCAM1 (vascular cell adhesion molecule 1)
- ITGAM (integrin subunit alpha M)
- ICAM1 (intercellular adhesion molecule 1)

Gene list: shwartzman phenomenon
